# aromatic-amino-acid:glyoxylate transaminase activity

Organism: Rattus norvegicus
Source: Gene Ontology annotations
Aspect: molecular function
Evidence codes: IEA electronic annotation

Catalysis of the reaction: an aromatic L-alpha-amino acid + glyoxylate = an aromatic oxo-acid + glycine.

Genes annotated directly (1):
- Aadat (aminoadipate aminotransferase): enables, IEA

Identifier: GO:0047313
Synonyms: aromatic-amino-acid-glyoxylate aminotransferase activity; aromatic-amino-acid-glyoxylate transaminase activity
Parent terms: is a amino acid transaminase activity
